# cardiac neural crest cell development involved in heart development (GO:0061308)

Organism: Rattus norvegicus
Source: miEAA, GO Annotations indirect mature

microRNAs (1):
rno-miR-290
